# 4-hydroxyphenylpyruvate dioxygenase activity

Organism: Xenopus tropicalis
Source: Gene Ontology annotations
Aspect: molecular function
Evidence codes: IBA biological aspect of ancestor; IEA electronic annotation; ISS sequence or structural similarity

Catalysis of the reaction: 4-hydroxyphenylpyruvate + O2 = homogentisate + CO2.

Genes annotated directly (3):
- hpd (4-hydroxyphenylpyruvate dioxygenase): enables, IEA; IBA
- hpd-like.2 (4-hydroxyphenylpyruvate dioxygenase like gene 2): enables, IEA; ISS; IBA
- hpdl (4-hydroxyphenylpyruvate dioxygenase like): enables, IEA

Identifier: GO:0003868
Parent terms: is a oxidoreductase activity, acting on single donors with incorporation of molecular oxygen, incorporation of two atoms of oxygen
